GO term: positive regulation of cGAS/STING signaling pathway
Species: Homo sapiens
Database: Gene Ontology annotations
Description: Any process that activates or increases the frequency, rate or extent of of cGAS/STING signaling pathway.
Identifier: GO:0141111
Parent terms: is a regulation of cytoplasmic pattern recognition receptor signaling pathway; is a positive regulation of pattern recognition receptor signaling pathway; is a positive regulation of intracellular signal transduction
Regulates: positively regulates cGAS/STING signaling pathway
Aspect: biological process
Evidence codes: IDA direct assay; IEA electronic annotation; IMP mutant phenotype

Genes annotated directly (17):
- MAP3K7 (mitogen-activated protein kinase kinase kinase 7): involved in, IDA PMID:37832545
- BTK (Bruton tyrosine kinase): involved in, IDA PMID:25704810
- MARCHF5 (membrane associated ring-CH-type finger 5): involved in, IDA PMID:37916870
- PIKFYVE (phosphoinositide kinase, FYVE-type zinc finger containing): involved in, IDA PMID:41639454; IEA
- EGFR (epidermal growth factor receptor): involved in, IDA PMID:32926474
- SLC19A1 (solute carrier family 19 member 1): involved in, IMP PMID:36745868
- SYK (spleen associated tyrosine kinase): involved in, IDA PMID:39694035
- KAT2A (lysine acetyltransferase 2A): involved in, IDA PMID:39694035
- ZDHHC9 (zDHHC palmitoyltransferase 9): involved in, IDA PMID:37802025
- HERC5 (HECT and RLD domain containing E3 ubiquitin protein ligase 5): involved in, IDA PMID:38421872; IDA PMID:38652662
- MYO1F (myosin IF): involved in, IDA PMID:39694035
- TAB1 (TGF-beta activated kinase 1 (MAP3K7) binding protein 1): involved in, IDA PMID:37832545
- HERC6 (HECT and RLD domain containing E3 ubiquitin protein ligase family member 6): involved in, IEA
- TRIM10 (tripartite motif containing 10): involved in, IDA PMID:36972172
- TRIM69 (tripartite motif containing 69): involved in, IDA PMID:41865946
- RNF39 (ring finger protein 39): involved in, IDA PMID:39255680
- MUL1 (mitochondrial E3 ubiquitin protein ligase 1): involved in, IDA PMID:28763789
